Gene set: BL2431 (NCOA5)
Species: Homo sapiens
Database: Harmonizome dataset NURSA Protein Complexes
Set type: protein complex
Association: protein-protein complex associations by identification of protein in complex recovered using IP-MS
Measurement: protein complex by immuno-precipitation followed by mass spectrometry

Genes (181):
ABRAXAS2 ACTG1 AHNAK ALDOA ALYREF ANXA2 ARG1 BPTF CABIN1 CALML5 CBR1 CCT4 CCT8 CDC5L CDK3 CDSN CFL1 CHD4 CLIC1 CLTC CPSF6 CYRIB DDX5 DEK DLST
DSP DYNC1H1 DYNC1I2 DYNC1LI1 EBNA1BP2 EEF1A1 EEF1B2P3 EEF1D EIF4A1 EIF4A2 ELOC ENO1 ENO2 EPRS1 FASN FIP1L1 FLG2 FLNA FLNB FNBP4 FUBP1 GAPDH GATAD2A GATAD2B GTF3C1
GTF3C5 H1-2 H2AC25 H2BC21 HCFC1 HDAC1 HDAC2 HNRNPA2B1 HNRNPAB HNRNPC HNRNPD HNRNPK HNRNPM HNRNPR HNRNPU HSP90AA1 HSP90AB1 HSP90B1 HSPA1B HSPA1L HSPA5 HSPA8 HSPA9 HSPB1 IARS1
INTS7 IQGAP1 KHSRP KPNA2 LARS1 LMNA MATR3 MDC1 MDH2 MKI67 MTA2 MVP MYH9 MYL6 NAT10 NCOA5 NDRG1 NFRKB NIBAN2 NME2 NONO NPM1 NUCLEOLIN NUMA1 NUP153
PARP1 PCBP1 PCBP3 PCNA PDIA6 PFKL PFN1 PFN2 PGK1 PHF8 PKM PLOD3 POLDIP3 POLR1A POLR1C PPIA PRDX1 PRPF3 PRRC2A PUF60 RARS1 RBM28 RFC2 RFC3 RFC4
RIF1 RPL11 RPL13 RPL14 RPL24 RPL3 RPL5 RPL6 RPL7 RPL7A RPL8 RPLP1 RPLP2 RPS17 RPS18 RPS25 RPS27A RPS3 SART1 SF3A1 SF3B2 SFPQ SLTM SMARCA4 SMARCA5
SMARCC2 SMC3 SNRNP200 SNRPA SNRPD3 SNRPE SNU13 SPTAN1 SPTBN1 TAF10 TAF6 TARDBP TCOF1 TKT TOP1 TOP2A TP53BP1 TSGA10 TUBA1C TUBB2B TUBB3 TUBB4B UBE2V2 UBR5 VIM
XRCC6 YBX1 YWHAE YWHAZ ZFR ZNF326
